Organism: Homo sapiens
Source: ChEA3 tissue library, osteoblast
Content: genes co-expressed with the factor in samples of this tissue

Co-expressed genes (300):
RP11-719K4.7, RP1-76C18.1, GADL1, RP11-188P8.3, STK33, ZNF670-ZNF695, HTN1, RDH16, PLEKHD1, UNC80, AL023806.1, AKR1B15, ATP10B, PRDM7, GALR1, RP11-346C16.6, RP11-526A4.1, YBX1P7, ADGRD2, C4BPB, LRRC74B, DCDC1, LINC02898, ACSM2A, GRHL2,
ADGRF1, TTC7B, ITK, RP4-682E18.1, KIAA2012, STK31, NPAP1, FGF13, FRK, ALOX12P2, RP11-221H10.1, CCDC125, PDE6A, HMGN1P12, MRPS17P1, KRT18P1, PLIN5, AL596220.1, ACOXL, HELB, AC008072.1, RGR, OPRD1, SACK1F, RPAP2,
DNAJC19P6, ZNF483, FAM47E, ALDH8A1, NCKAP1L, RP11-398A8.1, RP11-536C10.3, IGFL4, HTN3, ANXA13, CYP3A5, TOGARAM2, RP11-1023L17.2, HMGB3P18, NDUFB9P1, RP11-307A17.2, MTRFR, NOPCHAP1, MUC5B, CTCFL, ZNF713, GULOP, RP11-234P3.4, DNAH2, POTEC,
RP11-74M13.4, NWD1, RP5-1063M23.3, ZNF385C, INSL6, RP11-452D2.2, MGAT4C, MIPOL1, FAM135B, LRRC57, SPN, NOS1, TCEANC, FAM228B, SLC6A2, ATP9B, HLA-DQA1, CSMD3, HBM, SPATS1, TCEAL4P1, RP11-492M19.3, TDRD15, NATP, TMEM212,
KB-1562D12.2, RP11-568G20.2, SPINK9, MRLN, NAT8B, PTH2R, RP1-85D24.3, CCDC30, MTCO1P4, RP11-399F4.1, RP4-717M23.2, OR7D2, E2F3P2, PCDHA4, RP11-124L9.2, ANKRD36BP2, IGHVII-20-3, COX5BP3, OLA1P3, RP11-153I24.5, TMEM225, AC109344.1, FSIP2, KLRD1, MYH7B,
RASEF, KCNV1, CDH7, IGLC2, SSX5, ZNF554, ADGRE2, IGKV1-33, RP11-116O11.2, TAC4, TMEM213, C16orf82, SULT1B1, KIR3DX1, KIAA1328, TMC2, CTD-2022H16.1, MTND4P11, LILRB4, ZBTB8B, KPNA5, WDPCP, CFAP97D1, SEC14L6, RP11-347H15.1,
CCL16, FAM241A, SIDT1, RP11-455G16.1, RP1-130L23.1, OR11H1, ZNF26, RP11-589C21.1, SYT17, RP11-720N19.1, RP11-12A20.6, TMPRSS4, RP11-402K9.1, ABO, MYLK3, GYG2P1, KIF6, MYORG, IGSF6, SLC35E3, PRRG4, SCNN1G, PTCHD1, ASB4, RP11-586D19.1,
RP13-643D4.1, CFAP221, CD163, IGLV3-19, SLC44A3-AS1, NCMAP, FTO, FAM153B, RHEX, AC002486.2, AKIRIN2P1, IGKV1OR22-1, IPPKP1, SSTR2, DPY19L2P2, RP11-308D16.2, CCDC122, FBXO15, TMEM236, RP4-631H13.5, FAM186A, RP1-274L7.4, EYS, CHP2, REDIC1,
RP11-748L13.2, SLFN12L, SHISAL2A, REL, HYAL6P, RP11-270M14.1, RP11-169L17.3, RP5-1000K24.2, DIPK2B, VAV1, SMIM31, TMEM182, AC073333.1, CFAP107, ADIG, FAM9B, TTC6, DUOX1, SRARP, CYP4A11, RP1L1, ASB3, CALB1, HNRNPA1P54, MOBP,
IQCF3, BLOC1S6, AGBL1, AKR1D1P1, PIGR, SLC24A4, SIGLEC11, PTPN7, GUSBP2, DDX25, ASTN2, MRPS36P2, MCF2L2, MUC17, RBFOX3, IYD, IL12RB1, ZIK1P1, USP17L22, USP17L27, USP17L28, USP17L29, USP17L30, CES3, CTD-2110K23.1,
ZNF527, RNF125, DUX4L17, CYB5R4, AC010287.1, RP5-994D16.11, EFCAB3, KLC3, RP11-124D2.7, IDO2, SLC30A2, EFCAB12, BMS1P17, TSBP1, CD209, FOXI2, GPR142, A2ML1, ZNF233, LILRA2, CHRNB4, FAM221A, IGHV3OR16-13, RP3-492P14.2, SULT1C5P,
LSM3P2, DNAH17, RPL21P122, TRIM72, NEDD4, CAPS2, GFI1B, ADGRG2, ACTRT2, GUSBP10, RP11-388M20.7, CA5A, CTB-88F18.2, SLC27A5, BEND2, FAM231C, CR1, OR56A4, TCP11X2, ADH4, CTB-52I2.3, CTD-2521M24.4, NIFKP8, CRX, KRTAP12-2

Transcription factor: ZNF200 (zinc finger protein 200)
